UBE2R2 (Homo sapiens): relations recorded in MSigDB transcription factor motif sets

UBE2R2 has its expression controlled by AR; ESR1; ETS1; FOXO4; HNF4A; JUN; LEF1; MAZ; MECOM; MYB; NF1; NR2F2; PITX2; PPARA; RORA; RUNX1; SP3; ZIC1.